# Primary somatosensory area, upper limb, layer 6a

Organism: Mus musculus
Source: Enrichr library Allen Brain Atlas
Set type: genes expressed above or below the brain average in a brain structure
Resource: http://www.brain-map.org/

Up-regulated or higher (301):
Ccdc25, Ei24, Hdlbp, Dll4, Ptpn2, Zfp281, Acsl1, Melk, Tpst2, Exoc1, C9ORF3, Mib1, Dync2i1, Ptpn14, Vps72, Cacnb4, Gnl1, C17ORF59, Dars2, Tfam, Htr2a, Slc7a1, Apol6, Net1, Rusc2,
Cdh12, Nanos2, C9ORF135, Trim27, Taf1a, Fbxl2, Abcd2, Gpank1, Arhgap19, Atg4c, Dcbld2, Rbm18, Ppm1l, Bcas2, Spink1, Rapgef1, Sptlc3, Psmd2, Cacng2, Lratd2, Col19a1, Grip2, Akirin1, Mri1, Sel1l,
Dut, Soat2, Bpnt1, Setd7, Ndufaf4, E2f8, Trim40, Irgq, Nrl, Dnajb8, CCL21, Amigo1, Ptpn7, Tmem33, Sh3bp5l, Lrrc57, Aggf1, Wnt9a, Efna5, Stk35, Ephb6, Smap1, Bnip3, Hes5, Sgtb,
Zbtb45, Mrps34, Wee1, Pgam5, Trak2, Dyrk1a, Gba2, Ly6e, Sulf2, Syt13, Rftn2, Alas2, Casz1, Cxxc5, UGT2B7, Mast3, Fam47c, Rnf24, Tmeff1, Snrpd1, Acap3, Marchf5, Zfp523, Rbm6, Gbp5,
C19ORF10, Gins1, Hmmr, Csta1, Myrip, Upk3b, Cyrib, Strbp, Golga2, Satb1, Pcnx2, C3ORF14, Satb2, Mrpl48, Slc25a34, Samm50, Il17ra, Gpa33, Arhgap45, Ppfia3, Fbxl3, Klk9, Fam3c, Gask1b, Cdh10,
Lrp1, Sntg1, Tmem14a, Itpa, Sgcz, Sfrp5, Ppt1, Cep250, Plcxd2, Gripap1, Trim42, Psmb10, Uxs1, Efhd2, Zfp82, Dennd5b, Clspn, Bhlhe40, Ndrg3, Or56a3, Dstyk, Atxn7l3b, Cetn2, Aurka, Rhobtb2,
Jdp2, Wnt10a, Dpy19l1, Zc3h6, Irf5, Rspo1, Pcdha12, Fgf12, Lasp1, Iws1, Cbx6, Has1, Dlst, Ccin, Snx25, Amdhd1, Pik3r1, Pir, Wdr4, C11ORF57, Nme4, Hddc3, Cyfip2, Sytl2, Eloc,
Vps37b, Chaf1b, Gfra2, Qtman, Mrpl4, Exoc8, Kdm2a, Hs3st2, Dnase1l2, KIAA1715, Cd14, Znhit2, Pak5, Ptbp1, Ntm, Psmb6, Pld4, Wwc2, Acsl6, Rpap3, Rxfp2, Ndfip2, Pmpca, Aco1, Slx4,
Tmem88, Tarbp2, Flrt1, Ncf2, Arfgef1, Trim26, Vps29, Vmp1, Sorcs1, Rbsn, Myo5a, Camk1g, Mllt3, Ppid, Grm3, Hdhd5, Psma7, Tesmin, Syt12, Prickle1, Pigw, Kcnt2, Gpcpd1, Kcnk2, Pdss1,
Coq9, Chmp4c, Pdap1, Mras, CCL13, Apba3, Rhbdl3, Rln3, Npas4, Drp2, Gtf2h3, Myl4, B3galt1, Adam2, Clstn2, Fat3, Ccnc, Slc26a1, Kcnq5, Ppp1ca, Dkk2, Churc1, Rnf8, Plpp7, Camk2g,
Fhod3, Kif5c, Tmem220, Map3k8, Tmem196, Pcdhb4, Tnfsf18, Spire1, Tnfrsf8, Mapk10, Ehf, Kank3, Pip4k2a, Psme4, Ccdc81, Fcer2a, Afap1l1, Rufy1, Ttc7, Ubxn6, Vegfa, Serinc2, Smpd1, Phyh, Ticam2,
Slc10a2, C10ORF90, Nos3, Ncbp2, H1f6, Ushbp1, Gdf1, Stac2, Cdkn1b, ZNF226, Myo18a, Dusp3, Ptn, Hgf, Arhgap25, Pdcd1, Pamr1, Mov10l1, Srms, Pcdhb12, Ttll11, Mrpl1, Pacc1, Tspan11, Ide,
Ctnna2

Down-regulated or lower (300):
ACSM2A, Actr5, Adam28, Adamts16, Adcy7, Agtrap, Ahcyl2, Akr1d1, Aldh9a1, Alppl2, Amdhd2, Amigo2, Angptl3, Ankrd2, Apeh, Apool, Aqp4, Arid3a, Arl10, Tat, Atf3, Atg7, Atp11a, Axin1, Axl,
Baiap2l1, Baiap3, Bet1, Bpifa1, Bpifa3, Btd, C16ORF54, C16ORF62, C17ORF74, C1ql2, C22ORF23, C3ORF30, Cachd1, Ccdc106, Ccdc77, Ccl11, Ccne2, Ccrl2, Cd69, Cd74, Cdh3, Cdkal1, Chad, Chdh, Chek2,
Chtf18, Cldn7, Clic6, Clptm1l, Clrn3, Cmtm8, Cnr2, Col2a1, Col5a2, Col6a6, Ctnna3, Cpn1, Cyp20a1, Cyp2e1, D2hgdh, Dach2, Dcp1b, Decr1, Dkk4, Dlk1, Dnajc19, Dnajc5g, Dppa4, Eci1, Eddm3b,
Emg1, Eml3, Epo, Exosc1, Ezr, Fam170b, Fam89b, Fap, Fbxl4, Fbxo24, Fgb, Fgd5, Fgf21, Fgfr1, Folr2, Frem2, Fsd2, Fzd8, Gabrq, Gfra1, Ghr, Ghsr, Gkap1, Glb1l3, Glo1,
Glra3, Gmps, Gnat1, Gngt1, Gpc3, Gpc6, Gpn3, Gpr171, Grap2, Gsx2, Gtf3c2, Ngb, Gucy2d, Gucy2f, Hc, Hck, Hdc, Higd1a, Hmgcs2, Hopx, Hormad1, Hpse2, Hsd3b1, Htr2c, Igf2,
Il17rb, Il17rc, Il27ra, Impg1, Insl5, Isl1, Itgb6, Junb, Kcnd3, Kcnh8, Klhl34, Klk4, Klkb1, Letmd1, Lgsn, Lhfpl3, Lhx5, Limd1, Lmo1, Lmo2, Lmx1b, Lrig1, Lrrc27, Ltbp1, Lvrn,
Macrod1, Mageb1, Mageb16, Maged2, Magel2, Map3k1, Mapk15, Mapkap1, Masp2, Mdk, Mettl21a, Mki67, Mlc1, Mmaa, Mmp15, Mogat1, Mospd1, Mrgpre, Ms4a3, Mycbpap, Mylk, N4bp2, Nab2, Nkain2, Notch2,
Nr1h3, Nr2e3, Nrg4, Nrip2, Nrp2, Nsun6, Nts, Nutf2, OR11A1, Or1j1, Or4c3, Os9, Ostc, Palb2, Pawr, Pcdhb1, Pdcl2, Pde1c, Peg10, Pjvk, Pla2g1b, Pla2g7, Plcd1, Plxdc2, Pnck,
Pou2f1, Pou4f1, Ppih, Ppp2r2b, Ppp4c, Prdx6, Ptpn13, Pth, Rbpms2, Rcbtb2, Ret, Rftn1, Rfx3, Rgs1, Rgs3, Rinl, Rpap2, Rsu1, Sall3, Sdc4, Sell, Sh2d1b1, Sh3bgrl, Sit1, Slc13a3,
Slc16a14, Slc17a6, Slc18a2, Slc1a6, Slc22a12, SLC22A24, Slc22a5, Slc25a24, Slc26a5, Slc39a12, Slc5a3, Slc6a9, Smoc1, Smpd2, Sntb1, Snx20, Snx22, Sox13, Sparc, Spint2, Spo11, Sprr3, Stat1, Stat3, Stx18,
Styxl1, SULT1C3, Suv39h2, Sytl3, Tacr3, Tapbp, TAS2R40, TAS2R7, Tbc1d8b, Polk, Tfpi, Timcc, Timp3, Tlr1, Tmem106c, Tmem171, Tmem176a, Tmem247, Tmem45b, Tmigd1, Tmprss11d, Tnip3, Tnn, Tube1, Tulp4,
Txnip, Ubl4a, Ucp2, Umod, Ung, Usp50, Vat1l, Vav1, Vpreb3, Wnt2b, Wwtr1, Xrcc3, Zbtb20, Zbtb41, Zcchc12, Zdhhc4, Zfhx4, Zfp263, Zfp423, Zfp474, Zfp518a, Zfp521, Zfp618, Zfp879, ZNF208
